hepatitis C
Mus musculus, Alliance of Genome Resources disease annotations

A viral hepatitis that results in inflammation located in liver, has material basis in hepatitis C virus (Hepacivirus hominis), which is transmitted by blood from an infected person enters the body of an uninfected person. The infection has symptom fever, has symptom fatigue, has symptom loss of appetite, has symptom nausea, has symptom vomiting, has symptom abdominal pain, has symptom clay-colored bowel movements, has symptom joint pain, and has symptom jaundice.

Identifier: DOID:1883
Synonyms: hepatitis C infection; hepatitis nonA nonB; NANBH; parenterally transmitted non A, non B hepatitis; parenterally-transmitted viral hepatitis, non-A, non-B; PT-NANBH
Parent terms: is a Human Viral Hepatitis; is a Flaviviridae Infections
Evidence codes: IEA electronic annotation

Associated genes (156):
- Ifna5: marker via orthology, IEA based on IFNA2 (Hsa)
- Ace (angiotensin I converting enzyme): implicated via orthology, IEA based on ACE (Hsa) | marker via orthology, IEA based on ACE (Hsa), Ace (Rno)
- Lep: marker via orthology, IEA based on LEP (Hsa), Lep (Rno)
- Zc3h12a: marker via orthology, IEA based on ZC3H12A (Hsa)
- Afp: implicated via orthology, IEA based on AFP (Hsa)
- Irf9: marker via orthology, IEA based on IRF9 (Hsa)
- Nfkbia: implicated via orthology, IEA based on NFKBIA (Hsa)
- Tert: marker via orthology, IEA based on TERT (Hsa)
- Cd209c: implicated via orthology, IEA based on CD209 (Hsa)
- Ifna13: marker via orthology, IEA based on IFNA2 (Hsa)
- Tnfrsf1a: marker via orthology, IEA based on TNFRSF1A (Hsa)
- Kir3dl1: implicated via orthology, IEA based on KIR3DS1 (Hsa); IEA based on KIR3DL1 (Hsa), KIR3DS1 (Hsa); IEA based on KIR2DL2 (Hsa) | marker via orthology, IEA based on KIR3DL1 (Hsa); IEA based on KIR2DS1 (Hsa)
- Mir146: marker via orthology, IEA based on MIR146A (Hsa)
- Il2: marker via orthology, IEA based on IL2 (Hsa)
- Xrcc1: implicated via orthology, IEA based on XRCC1 (Hsa)
- Lgals3: marker via orthology, IEA based on LGALS3 (Hsa)
- Cyp2d40: implicated via orthology, IEA based on CYP2D6 (Hsa)
- Pdcd1: implicated via orthology, IEA based on PDCD1 (Hsa)
- H2-Q6: implicated via orthology, IEA based on HLA-G (Hsa)
- Il10: marker via orthology, IEA based on IL10 (Hsa) | implicated via orthology, IEA based on IL10 (Hsa)
- H2-T23: implicated via orthology, IEA based on HLA-G (Hsa)
- Ifng: marker via orthology, IEA based on IFNG (Hsa)
- Ppara: marker via orthology, IEA based on PPARA (Hsa), Ppara (Rno)
- Cyp27b1: implicated via orthology, IEA based on CYP27B1 (Hsa)
- Samhd1: implicated via orthology, IEA based on SAMHD1 (Hsa)
- Mbl2: implicated via orthology, IEA based on MBL2 (Hsa)
- Mx1 (MX dynamin-like GTPase 1): marker via orthology, IEA based on Mx1 (Rno) | implicated via orthology, IEA based on MX1 (Hsa)
- Cyp2d9: implicated via orthology, IEA based on CYP2D6 (Hsa)
- Il27: implicated via orthology, IEA based on IL27 (Hsa)
- Itpa: implicated via orthology, IEA based on ITPA (Hsa)
- Mir223: marker via orthology, IEA based on MIR223 (Hsa)
- Ang5: marker via orthology, IEA based on ANG (Hsa)
- Cd209d: implicated via orthology, IEA based on CLEC4M (Hsa); IEA based on CD209 (Hsa)
- Gpt2: marker via orthology, IEA based on GPT2 (Hsa)
- Ifna9: marker via orthology, IEA based on IFNA2 (Hsa)
- H2-D1 (histocompatibility 2, D region locus 1): implicated via orthology, IEA based on HLA-G (Hsa)
- Ifna2: marker via orthology, IEA based on IFNA2 (Hsa)
- Abcb11: implicated via orthology, IEA based on ABCB11 (Hsa)
- Ggt1: marker via orthology, IEA based on GGT1 (Hsa)
- Ifna11: marker via orthology, IEA based on IFNA2 (Hsa)
- Prf1: marker via orthology, IEA based on PRF1 (Hsa)
- Lepr: marker via orthology, IEA based on LEPR (Hsa)
- Cyp2d22: implicated via orthology, IEA based on CYP2D6 (Hsa)
- Aicda: marker via orthology, IEA based on AICDA (Hsa)
- Nfkb1: implicated via orthology, IEA based on NFKB1 (Hsa)
- Ncr1: marker via orthology, IEA based on NCR1 (Hsa)
- Tlr9: marker via orthology, IEA based on TLR9 (Hsa) | implicated via orthology, IEA based on TLR9 (Hsa)
- Grap2: implicated via orthology, IEA based on GRAP2 (Hsa)
- F2: marker via orthology, IEA based on F2 (Hsa)
- Ccl5: implicated via orthology, IEA based on CCL5 (Hsa)
- Ldlr: implicated via orthology, IEA based on LDLR (Hsa)
- Gpt: marker via orthology, IEA based on GPT (Hsa)
- Il4: implicated via orthology, IEA based on IL4 (Hsa) | marker via orthology, IEA based on IL4 (Hsa)
- Cyp2d34: implicated via orthology, IEA based on CYP2D6 (Hsa)
- Cyp2d26 (cytochrome P450, family 2, subfamily d, polypeptide 26): implicated via orthology, IEA based on CYP2D6 (Hsa)
- Tlr3: implicated via orthology, IEA based on TLR3 (Hsa) | marker via orthology, IEA based on TLR3 (Hsa)
- Adar: implicated via orthology, IEA based on ADAR (Hsa)
- Cyp2d11: implicated via orthology, IEA based on CYP2D6 (Hsa)
- Cd274: marker via orthology, IEA based on CD274 (Hsa)
- Ang: marker via orthology, IEA based on ANG (Hsa)
- H2-K1: implicated via orthology, IEA based on HLA-G (Hsa)
- Slc11a1: implicated via orthology, IEA based on SLC11A1 (Hsa)
- H2-Aa: implicated via orthology, IEA based on HLA-DQA1 (Hsa) | marker via orthology, IEA based on HLA-DQA1 (Hsa)
- H2-Q1: implicated via orthology, IEA based on HLA-G (Hsa)
- Il18 (interleukin 18): implicated via orthology, IEA based on IL18 (Hsa) | marker via orthology, IEA based on IL18 (Hsa)
- Ccnd1 (cyclin D1): marker via orthology, IEA based on CCND1 (Hsa)
- Tnf: marker via orthology, IEA based on TNF (Hsa)
- Gstm2: implicated via orthology, IEA based on GSTM1 (Hsa)
- Apoe: implicated via orthology, IEA based on APOE (Hsa)
- Ifnl2: implicated via orthology, IEA based on IFNL3 (Hsa); IEA based on IFNL1 (Hsa), IFNL3 (Hsa) | marker via orthology, IEA based on IFNL1 (Hsa)
- Ctla4: implicated via orthology, IEA based on CTLA4 (Hsa)
- H2-Eb1: implicated via orthology, IEA based on HLA-DRB1 (Hsa)
- Ifnar1: implicated via orthology, IEA based on IFNAR1 (Hsa)
- Gstm3: implicated via orthology, IEA based on GSTM1 (Hsa)
- Stat2 (signal transducer and activator of transcription 2): marker via orthology, IEA based on STAT2 (Hsa)
- Irf5: marker via orthology, IEA based on IRF5 (Hsa)
- Igf2: implicated via orthology, IEA based on IGF2 (Hsa)
- Stat1: marker via orthology, IEA based on STAT1 (Hsa)
- H2-Ab1: implicated via orthology, IEA based on HLA-DQB1 (Hsa)
- Ang4: marker via orthology, IEA based on ANG (Hsa)
- Cd209e: implicated via orthology, IEA based on CD209 (Hsa)
- Tlr4: marker via orthology, IEA based on TLR4 (Hsa) | implicated via orthology, IEA based on TLR4 (Hsa)
- Mir107: marker via orthology, IEA based on MIR107 (Hsa)
- Ifna14: marker via orthology, IEA based on IFNA2 (Hsa)
- Cd209b: implicated via orthology, IEA based on CLEC4M (Hsa); IEA based on CD209 (Hsa)
- Cxcl10: marker via orthology, IEA based on CXCL10 (Hsa)
- H2-Q8: implicated via orthology, IEA based on HLA-G (Hsa)
- Ang2: marker via orthology, IEA based on ANG (Hsa)
- Cd226: marker via orthology, IEA based on CD226 (Hsa)
- Ifnl3 (interferon lambda 3): implicated via orthology, IEA based on IFNL1 (Hsa), IFNL3 (Hsa); IEA based on IFNL3 (Hsa) | marker via orthology, IEA based on IFNL1 (Hsa)
- Ang3: marker via orthology, IEA based on ANG (Hsa)
- Kir3dl2: implicated via orthology, IEA based on KIR3DS1 (Hsa); IEA based on KIR2DL2 (Hsa); IEA based on KIR3DL1 (Hsa), KIR3DS1 (Hsa) | marker via orthology, IEA based on KIR3DL1 (Hsa); IEA based on KIR2DS1 (Hsa)
- Ifnab: marker via orthology, IEA based on IFNA2 (Hsa)
- Cpt1a: marker via orthology, IEA based on CPT1A (Hsa)
- Il12b: implicated via orthology, IEA based on IL12B (Hsa)
- Ncr3-ps: marker via orthology, IEA based on NCR3 (Hsa)
- Ifna15: marker via orthology, IEA based on IFNA2 (Hsa)
- Ifna6: marker via orthology, IEA based on IFNA2 (Hsa)
- Klrc1: marker via orthology, IEA based on KLRC1 (Hsa)
- Mir181c: marker via orthology, IEA based on MIR181C (Hsa)
- Klrk1: marker via orthology, IEA based on KLRK1 (Hsa)
- Ifna16 (interferon alpha 16): marker via orthology, IEA based on IFNA2 (Hsa)
- H2-Q10: implicated via orthology, IEA based on HLA-G (Hsa)
- Aurka: marker via orthology, IEA based on AURKA (Hsa)
- Il6: implicated via orthology, IEA based on IL6 (Hsa)
- Mx2: implicated via orthology, IEA based on MX1 (Hsa)
- Ccr5: implicated via orthology, IEA based on CCR5 (Hsa)
- Adipoq: marker via orthology, IEA based on ADIPOQ (Hsa)
- Trem1: marker via orthology, IEA based on TREM1 (Hsa)
- Ifna4: marker via orthology, IEA based on IFNA2 (Hsa)
- Plau: implicated via orthology, IEA based on PLAU (Hsa)
- Mir155: marker via orthology, IEA based on MIR155 (Hsa)
- Gstm1: implicated via orthology, IEA based on GSTM1 (Hsa)
- Stat3: marker via orthology, IEA based on STAT3 (Hsa)
- Crp: implicated via orthology, IEA based on CRP (Hsa)
- Mpl: marker via orthology, IEA based on MPL (Hsa)
- Ido1: marker via orthology, IEA based on IDO1 (Hsa)
- Ifna7: marker via orthology, IEA based on IFNA2 (Hsa)
- Ccnd2: marker via orthology, IEA based on CCND2 (Hsa)
- Ptx3: marker via orthology, IEA based on PTX3 (Hsa)
- Abcb1a: implicated via orthology, IEA based on ABCB1 (Hsa)
- H2-Q2: implicated via orthology, IEA based on HLA-G (Hsa)
- Ang6: marker via orthology, IEA based on ANG (Hsa)
- Ccl2 (C-C motif chemokine ligand 2): marker via orthology, IEA based on CCL2 (Hsa)
- Il1b: marker via orthology, IEA based on IL1B (Hsa)
- Foxp3: marker via orthology, IEA based on FOXP3 (Hsa)
- Krt8: marker via orthology, IEA based on KRT8 (Hsa)
- H2-Q4: implicated via orthology, IEA based on HLA-G (Hsa)
- Il21: marker via orthology, IEA based on IL21 (Hsa)
- H2-Eb2: implicated via orthology, IEA based on HLA-DRB1 (Hsa)
- Krt18: marker via orthology, IEA based on KRT18 (Hsa)
- Apoa1 (apolipoprotein A-I): marker via orthology, IEA based on APOA1 (Hsa)
- Smad4: marker via orthology, IEA based on SMAD4 (Hsa)
- Isg15: marker via orthology, IEA based on ISG15 (Hsa)
- Cyp2d10: implicated via orthology, IEA based on CYP2D6 (Hsa)
- Ccl12: marker via orthology, IEA based on CCL2 (Hsa)
- Usp18: marker via orthology, IEA based on USP18 (Hsa)
- Spp1: implicated via orthology, IEA based on SPP1 (Hsa)
- Vdr: implicated via orthology, IEA based on VDR (Hsa)
- Gstt1 (glutathione S-transferase, theta 1): implicated via orthology, IEA based on GSTT1 (Hsa)
- Abcb1b: implicated via orthology, IEA based on ABCB1 (Hsa)
- Mir122: marker via orthology, IEA based on MIR122 (Hsa)
- Cd163: marker via orthology, IEA based on CD163 (Hsa)
- Gstm6: implicated via orthology, IEA based on GSTM1 (Hsa)
- Abca1: implicated via orthology, IEA based on ABCA1 (Hsa)
- Cyp2d12: implicated via orthology, IEA based on CYP2D6 (Hsa)
- H2-Q7: implicated via orthology, IEA based on HLA-G (Hsa)
- H2-L (histocompatibility 2, D region locus L): implicated via orthology, IEA based on HLA-G (Hsa)
- Myc: marker via orthology, IEA based on MYC (Hsa)
- Ifna1: marker via orthology, IEA based on IFNA2 (Hsa)
- Cd209a: implicated via orthology, IEA based on CD209 (Hsa)
- Cldn1 (claudin 1): marker via orthology, IEA based on CLDN1 (Hsa), Cldn1 (Rno) | implicated via orthology, IEA based on CLDN1 (Hsa)
- Il12a: implicated via orthology, IEA based on IL12A (Hsa) | marker via orthology, IEA based on IL12A (Hsa)
- Slc6a4: implicated via orthology, IEA based on SLC6A4 (Hsa)
- Ifna12 (interferon alpha 12): marker via orthology, IEA based on IFNA2 (Hsa)
- Il13: marker via orthology, IEA based on IL13 (Hsa)
